Organism: Homo sapiens
Source: ChEA3 tissue library, colon
Content: genes co-expressed with the factor in samples of this tissue

Co-expressed genes (300):
CTB-47B8.4, DEFB127, ZIM2, MTND6P20, AC007204.3, RP11-312A15.1, SNX6P1, SRSF10P1, MTND4P25, AC092013.1, MTCO1P6, RP11-91J3.1, RP11-626K17.5, RP11-68L18.2, PABPC1P6, RP11-33E15.1, TMPRSS11A, TBC1D21, SLC9B1P4, RP11-131K17.1, OR8K2P, MTATP6P11, OR4D7P, CLEC2A, RP11-763B22.11,
OR5J1P, MMP27, OR2AL1P, CDC27P3, OR52L2P, SLC25A51P3, RP5-837O21.2, RP3-455H14.1, CTD-2501O3.2, RP4-603I14.3, RD3L, RPS15AP27, RP11-1396O13.13, RP11-386B13.1, RPL7L1P5, BCL9P1, CTD-2350C19.5, TOPAZ1, RBM48P1, NR1H5P, OR6W1P, OR11G2, HMGB1P32, RP11-101E19.7, HNRNPMP2,
AC008264.4, RP11-521P1.1, MTND1P4, MS4A13, RPS26P5, RP11-163O19.16, MDGA2, RPS10P21, RP11-192C21.3, ABCC9, RP11-375D13.1, KLF17, RP11-609L23.2, EI24P3, MTCO3P15, PAICSP2, OR13C5, UBTFL8, OPHN1, MTND5P21, TATDN2P3, RP11-510I6.3, OR5T3, SPATA3, MTCO1P21,
GLIPR1L2, CTD-2054H24.1, OR7E111P, RBM46, HS6ST3, RP11-252O18.2, RP11-453O22.1, RP11-286H14.1, PABPC1P8, RP11-348M3.6, RBM22P6, RP11-10F11.3, RP11-85L21.5, CST8, DPPA5P2, PRAMEF5, MARK2P12, C8orf74, RP11-331F4.1, PRSS37, HSPA8P13, RP11-93H10.1, RP11-74D7.1, DNAH8, RP11-636N17.1,
CLRN1, SRRM1P2, RP1-137F1.3, OR7A3P, RP11-483E23.3, RP11-162O12.1, RP11-317M22.1, SETP11, CTC-535M15.1, AL023875.1, RP11-344L13.1, CTD-2651B20.4, CTD-2272D18.2, RP11-191A15.2, AP1B1P1, RP5-1121H13.1, RP11-395E19.4, RP11-781E19.1, RP11-593P24.4, RP11-55C6.1, MTCO1P54, RPL7P34, SCGB2A2, RFC3P1, RP11-402K9.1,
CTD-2309H9.4, HMGB3P2, RP11-507K13.6, DDX39AP1, FGF12, TRIM49B, ZNF92P2, PRAMEF20, ZNF101P1, RP11-432L12.1, PTCD2P2, MARK2P13, ARF4P2, COL19A1, RP11-101B14.1, CGA, RP11-478B9.2, NACAP5, ZNF863P, CTC-339O9.2, PSMD7P1, NIPA2P4, PRAMEF33, RP11-226P1.1, RPS5P2,
PPBPP1, RPS3AP24, OR5P4P, AP000244.11, ZNF705CP, GP5, AC098614.3, NMNAT1P2, RP1-69B13.2, RP4-668E10.3, ICE2P2, OR6C66P, RP11-778D9.9, RPL21P50, TSEN15P1, MKNK2P1, RPS7P2, SUMO2P13, KRTAP13-6P, PSMB11, OR4N3P, RP11-548K12.12, RBP3, RP11-182E14.1, RP11-21G20.4,
RP13-278H16.2, PRAMEF15, PHB2P1, RP11-129H15.1, GXYLT1P5, CCND3P2, C12orf42, CAGE1, ADAM18, B3GNTL1P2, DSCAM, ATP4B, TMEM225, EIF5P2, OR4K16P, LL0XNC01-220B11.1, RP11-388E23.4, UBE2V1P8, GS1-466O4.2, HPRT1P1, RP11-266I3.8, CIR1P3, SLC4A1APP2, PCNPP4, RP11-373N24.2,
RP11-128A6.3, OR8I2, ART2P, NUTF2P8, RP11-106D4.3, SPATA31D4, ECM1P2, RP11-244H18.4, OR51F5P, THUMPD1P1, CDH7, MTND1P29, MTCO2P6, GPR149, EEF1DP6, OR1X5P, RPS4XP4, EXOC7P1, MORF4L1P6, RP11-320J16.1, BOLA3P4, FBXO40, IRF5P1, RP11-180I4.1, PARP15,
SEPTIN7P5, MRPL50P4, CTB-118P15.3, RP11-529J17.1, MTND6P25, C2CD3, VN1R12P, C4BPAP2, LIN28AP2, RP11-815I22.1, RP11-265D19.8, CTC-360J11.4, RP3-393B19.1, SERPINB13, OR10D1P, STK33P1, RP11-753E22.3, RP11-274E7.1, RP3-358H7.1, RP4-775D17.1, AC064853.3, RP11-568J23.7, ERC2, RP11-45J1.1, ANKUB1,
PTPRT, OR11G1P, OR8J2, AC007390.4, HNRNPH3P1, CNOT7P1, KLF17P1, ZNF646P1, RP11-325M4.2, OR5H6, BX682235.1, OR10J8P, RP11-807E13.2, LRRIQ3, CCND3P1, MTCO1P19, CCDC28A-AS1, ADAM3A, RP3-422G23.3, OR52I1, RP11-374I15.1, AGBL2, CCDC34P1, EXOSC3P2, DUTP3,
DPY19L2P1, RP11-458I7.1, NLRP8, RP11-366M4.15, TAS1R2, DUXAP1, HSP90AB7P, RP11-119H12.3, MTND4LP10, OR4K13, RP11-536C10.26, MTND6P11, UNGP3, RP5-945F2.1, FABP3P2, AC090955.5, PPIAP24, MTND2P4, RNF212B, RP11-406H23.5, MRPS18CP4, OR1AA1P, CLDN25, RP11-707M1.1, RP11-142L4.3

Transcription factor: DMRTC2 (DMRT like family C2)
